# GDP-mannose biosynthetic process

Organism: Xenopus tropicalis
Source: Gene Ontology annotations
Aspect: biological process
Evidence codes: IBA biological aspect of ancestor; IEA electronic annotation; ISS sequence or structural similarity

The chemical reactions and pathways resulting in the formation of GDP-mannose, a substance composed of mannose in glycosidic linkage with guanosine diphosphate.

Genes annotated directly (4):
- gmppb (GDP-mannose pyrophosphorylase B): acts upstream of or within, IEA; ISS | involved in, IBA
- mpi (mannose phosphate isomerase): acts upstream of or within, IEA | involved in, IBA
- pmm1 (phosphomannomutase 1): acts upstream of or within, IEA
- pmm2 (phosphomannomutase 2): acts upstream of or within, IEA

Identifier: GO:0009298
Synonyms: GDP-mannose anabolism; GDP-mannose biosynthesis; GDP-mannose formation; GDP-mannose synthesis
Parent terms: is a nucleotide-sugar biosynthetic process; is a GDP-mannose metabolic process
